Organism: Caenorhabditis elegans
Source: WormEnrichr library Phenotypes WormBase 2018
Set type: genes associated with a phenotype

Genes (53):
- acr-10 (AcetylCholine Receptor)
- acr-2 (Acetylcholine receptor subunit beta-type acr-2)
- asp-9 (Peptidase A1 domain-containing protein)
- bas-1 (Aromatic-L-amino-acid decarboxylase)
- basl-1 (Aromatic-L-amino-acid decarboxylase)
- daf-5 (Ski protein homolog)
- del-7 (Acid-sensing ion channel 1-like)
- egas-2 (EGF-like domain-containing protein)
- egg-5 (Inactive protein-tyrosine phosphatase egg-5)
- egl-20 (Protein Wnt)
- flp-11 (SPLDEEDFAPESPLQ-amide)
- flp-19 (WANQVRF-amide)
- flp-3 (TPLGTMRF-amide)
- flp-6 (QQDSEVEREMM)
- gly-2 (Alpha-1,6-mannosylglycoprotein 6-beta-N-acetylglucosaminyltransferase)
- gpa-1 (Guanine nucleotide-binding protein alpha-1 subunit)
- gpa-11 (Guanine nucleotide-binding protein alpha-11 subunit)
- gpa-4 (Guanine nucleotide-binding protein alpha-4 subunit)
- gpa-5 (Guanine nucleotide-binding protein alpha-5 subunit)
- gpa-6 (Guanine nucleotide-binding protein alpha-6 subunit)
- gpa-7 (Guanine nucleotide-binding protein alpha-7 subunit)
- gpa-8 (Guanine nucleotide-binding protein alpha-8 subunit)
- gpa-9 (Guanine nucleotide-binding protein alpha-9 subunit)
- ins-11 (B-chain-like peptide)
- jnk-1 (Stress-activated protein kinase jnk-1)
- K11G12.9 (ncRNA)
- lev-1 (Acetylcholine receptor subunit beta-type lev-1)
- mod-1 (Serotonin-gated chloride channel mod-1)
- nlp-18 (Neuropeptide-Like Protein)
- nlp-8 (SFDRMGGTEFGLM)
- npr-2 (G-protein coupled receptors family 1 profile domain-containing protein)
- npr-7 (G-protein coupled receptors family 1 profile domain-containing protein)
- ser-1 (G-protein coupled receptors family 1 profile domain-containing protein)
- ser-5 (G-protein coupled receptors family 1 profile domain-containing protein)
- ser-6 (G-protein coupled receptors family 1 profile domain-containing protein)
- snf-11 (Transporter)
- syg-1 (Ig-like domain-containing protein;Synaptogenesis protein syg-1)
- syg-2 (Nephrin;Synaptogenesis protein syg-2)
- T19A6.1 (PQ-loop repeat-containing protein 1)
- T19C4.12 (ncRNA)
- T19C4.17 (ncRNA)
- T19C4.19 (ncRNA)
- T19C4.t1 (tRNA-Leu)
- tph-1 (Biopterin-dependent aromatic amino acid hydroxylase family profile domain-containing protein)
- trpl-2 (Ion_trans domain-containing protein)
- unc-115 (Actin-binding lim zn-finger protein limatin involved in axon guidance)
- unc-29 (Acetylcholine receptor subunit beta-type unc-29)
- unc-37 (Transcription factor unc-37)
- unc-77 (Sodium leak channel NALCN)
- unc-8 (Degenerin unc-8)
- W07E11.1 (glutamate synthase (NADH))
- ZK1290.18 (ncRNA)
- zyg-9 (Zygote defective protein 9)

Set: amplitude of sinusoidal movement increased WBPhenotype:0002328
